Organism: Mus musculus
Source: miEAA, miRTarBase mature

microRNAs (4):
- mmu-miR-136-5p
- mmu-miR-149-5p
- mmu-miR-26a-5p
- mmu-miR-362-5p

microRNA set: Hip1
